Thyrotoxicosis with toxic single thyroid nodule
Homo sapiens, Human Phenotype Ontology gene annotations

Identifier: HP:0011786
Parent terms: is a Hyperthyroidism

Genes with this phenotype in their diseases (3):
- CACNA1S (calcium voltage-gated channel subunit alpha1 S): Thyrotoxic periodic paralysis (ORPHA:79102, very frequent)
- GABRA3 (gamma-aminobutyric acid type A receptor subunit alpha3): Thyrotoxic periodic paralysis (ORPHA:79102, very frequent)
- KCNJ18 (potassium inwardly rectifying channel subfamily J member 18): Thyrotoxic periodic paralysis (ORPHA:79102, very frequent)
